Organism: Homo sapiens
Source: Harmonizome dataset NURSA Protein Complexes
Set type: protein complex
Association: protein-protein complex associations by identification of protein in complex recovered using IP-MS
Measurement: protein complex by immuno-precipitation followed by mass spectrometry

Genes (211):
MYL12B, ANXA2, COPS3, RMC1, ELP2, OSBP2, GTF2I, PRPF8, COPS5, UBA52, SF3B1, IGFBP3, COPS7B, CCT3, DDX46, TANC1, CPSF6, PDE7A, DDX3X, HSPB1, NDRG1, DHX9, EPRS1, GPS1, NUP153,
TUBB6, FHAD1, U2AF1, PCBP2, RAVER1, PRMT5, KIFC1, PHF8, KPNA1, MAGED2, PCBP3, SEPTIN9, RIF1, SMC2, POGZ, CCT4, ACTG2, XPO4, HNRNPU, HSP90AB1, CKAP5, MPZ, HDLBP, GCN1, CNOT1,
EEF1A1, HCFC1, HSPA1B, HNRNPM, SCAF8, CDC42EP4, DCTN1, MDM4, TPI1, TRIM49, DDIT4, ARF4, ELP3, FHL3, TUBB7P, APLP2, H2AC7, COPS4, FEN1, SAFB, U2SURP, COPS2, TOP2A, COPS8, RPS8,
DDI2, HSPA5, GATAD2B, HSPD1, JMY, CLASP2, TXN, RCC1, ATP12A, LTF, SMARCE1, EIF2S1, DDX5, DDX17, CUL4B, NCAPD3, EEF1B2, TUBB2A, SPACA7, DDB2, TTC39C, NACA, ZNF768, COPZ1, ANLN,
LMNA, WIZ, EHMT2, CCAR2, ZNF106, HRNR, DDX39A, ELOC, ZRANB2, NADSYN1, CBX3, MAD1L1, CLNS1A, TUBA3E, ELP1, MSH2, DPP9, DSP, NACC1, FNBP4, HELLS, DDB1, TPR, CCT5, TRMT112,
MOSPD2, PARD3, MKI67, DYNLL2, RUVBL1, WAC, NF1, SNRPD3, RPS18, RFC3, IYD, RAD17, STK25, RAD50, CHAMP1, HNRNPH1, FAT1, POLR1C, KCTD1, SNRNP200, SLTM, COPS6, STUB1, RNF123, CCT2,
CDC73, NONO, SMC3, RPLP0, TUBA1C, SAR1A, EHMT1, DCD, GIGYF2, API5, ACTG1, SEMA3G, RPL24, SYDE1, HSPA6, OXSR1, EWSR1, SCAF11, FAM114A2, ARF5, RPL26, HSPA8, RIOK1, NUMA1, UBXN7,
CUL4A, FUS, EIF4A3, RPS4Y1, RPA1, SEPTIN2, MATR3, DDX3Y, EEF1A2, TUBB, PARP1, COPS7A, KLHL25, PTBP1, PCBP1, HDAC2, HSPA2, RBBP7, WDR77, MDC1, MTA2, CPSF3, DEK, EEF1D, TUBB4B,
CHD8, SFPQ, ATR, GTF2IRD1, MSH6, DDA1, RUVBL2, HDAC1, CDSN, RBBP5, HNRNPK

Gene list: BL2397 (DDB2)
